Organism: Homo sapiens
Source: miEAA, GO Annotations indirect mature

microRNAs (471):
hsa-miR-940, hsa-miR-7703, hsa-miR-3129-3p, hsa-miR-6851-5p, hsa-miR-17-5p, hsa-miR-548j-5p, hsa-miR-603, hsa-miR-7155-5p, hsa-miR-4804-5p, hsa-miR-342-5p, hsa-miR-377-5p, hsa-miR-24-3p, hsa-miR-874-5p, hsa-miR-8089, hsa-miR-650, hsa-miR-3681-3p, hsa-miR-3074-5p, hsa-miR-6727-3p, hsa-miR-5194, hsa-miR-18a-5p, hsa-miR-20a-5p, hsa-miR-484, hsa-miR-4534, hsa-miR-6808-5p, hsa-miR-92b-3p,
hsa-miR-548ap-5p, hsa-miR-625-5p, hsa-miR-6515-5p, hsa-miR-4453, hsa-miR-5685, hsa-miR-4328, hsa-miR-4524a-3p, hsa-miR-4666b, hsa-miR-15b-5p, hsa-miR-1297, hsa-miR-557, hsa-miR-591, hsa-miR-8485, hsa-miR-559, hsa-miR-620, hsa-miR-1249-5p, hsa-miR-362-3p, hsa-miR-4537, hsa-miR-4464, hsa-miR-8071, hsa-miR-6868-3p, hsa-miR-3151-3p, hsa-miR-1976, hsa-miR-1270, hsa-miR-6079,
hsa-miR-3158-5p, hsa-miR-1468-3p, hsa-miR-410-3p, hsa-miR-1178-3p, hsa-miR-33b-3p, hsa-miR-139-3p, hsa-miR-4665-3p, hsa-miR-4691-3p, hsa-miR-671-5p, hsa-miR-6516-5p, hsa-miR-4724-3p, hsa-miR-3910, hsa-miR-1915-3p, hsa-miR-1301-3p, hsa-miR-450b-5p, hsa-miR-6732-5p, hsa-miR-6507-5p, hsa-miR-6749-3p, hsa-miR-7850-5p, hsa-miR-6821-5p, hsa-miR-6838-5p, hsa-miR-142-5p, hsa-miR-548f-5p, hsa-miR-4700-5p, hsa-miR-6511a-5p,
hsa-miR-494-5p, hsa-miR-4723-5p, hsa-miR-30a-5p, hsa-miR-548aj-5p, hsa-miR-4769-3p, hsa-miR-1236-3p, hsa-miR-2276-5p, hsa-miR-374b-5p, hsa-miR-4309, hsa-miR-1260b, hsa-miR-5007-5p, hsa-miR-4279, hsa-miR-4748, hsa-miR-623, hsa-miR-924, hsa-miR-665, hsa-miR-8062, hsa-miR-7977, hsa-miR-222-5p, hsa-miR-18a-3p, hsa-let-7f-5p, hsa-miR-4272, hsa-miR-511-3p, hsa-miR-4643, hsa-miR-16-5p,
hsa-miR-193b-5p, hsa-miR-3613-5p, hsa-miR-1306-5p, hsa-miR-1827, hsa-miR-150-5p, hsa-miR-5008-5p, hsa-miR-127-5p, hsa-miR-3156-3p, hsa-miR-1290, hsa-miR-423-5p, hsa-miR-7106-5p, hsa-miR-3170, hsa-miR-4639-3p, hsa-miR-507, hsa-miR-532-3p, hsa-miR-548am-5p, hsa-miR-124-3p, hsa-miR-4797-5p, hsa-miR-4284, hsa-miR-6737-5p, hsa-miR-1238-3p, hsa-miR-5011-5p, hsa-miR-548ar-5p, hsa-miR-875-3p, hsa-miR-3192-3p,
hsa-miR-598-5p, hsa-miR-519d-3p, hsa-miR-548x-5p, hsa-miR-6764-5p, hsa-miR-548au-5p, hsa-miR-369-3p, hsa-miR-4727-5p, hsa-miR-520d-5p, hsa-miR-1281, hsa-miR-6782-5p, hsa-miR-4429, hsa-miR-4538, hsa-miR-548i, hsa-miR-23b-3p, hsa-miR-4267, hsa-miR-2467-3p, hsa-miR-30a-3p, hsa-miR-218-1-3p, hsa-miR-4457, hsa-miR-27b-3p, hsa-miR-6828-5p, hsa-miR-6866-3p, hsa-miR-548aw, hsa-miR-6858-3p, hsa-miR-5583-5p,
hsa-miR-3127-5p, hsa-miR-4731-3p, hsa-miR-6128, hsa-miR-33a-3p, hsa-miR-27a-3p, hsa-miR-320b, hsa-miR-6738-3p, hsa-miR-3605-5p, hsa-miR-7110-5p, hsa-miR-548ae-5p, hsa-miR-3150b-3p, hsa-miR-330-5p, hsa-miR-1199-5p, hsa-miR-221-3p, hsa-miR-6512-3p, hsa-miR-155-5p, hsa-let-7g-3p, hsa-miR-548ab, hsa-miR-4653-3p, hsa-miR-6849-3p, hsa-miR-188-5p, hsa-miR-371b-3p, hsa-miR-6751-3p, hsa-miR-26a-5p, hsa-miR-371a-3p,
hsa-miR-8064, hsa-miR-1247-3p, hsa-miR-4786-5p, hsa-miR-3065-5p, hsa-miR-503-5p, hsa-miR-4306, hsa-miR-148b-3p, hsa-miR-548g-5p, hsa-miR-562, hsa-miR-1275, hsa-miR-184, hsa-miR-1224-3p, hsa-miR-8082, hsa-miR-6499-3p, hsa-miR-5698, hsa-miR-107, hsa-miR-3918, hsa-miR-1294, hsa-miR-155-3p, hsa-miR-1299, hsa-miR-758-5p, hsa-miR-877-5p, hsa-miR-508-5p, hsa-miR-320c, hsa-miR-6765-5p,
hsa-miR-1910-3p, hsa-miR-548av-5p, hsa-miR-103a-3p, hsa-miR-5001-3p, hsa-miR-635, hsa-miR-190a-3p, hsa-miR-4681, hsa-miR-4257, hsa-miR-4525, hsa-miR-548h-5p, hsa-miR-4665-5p, hsa-miR-888-5p, hsa-miR-206, hsa-miR-4722-3p, hsa-miR-4649-3p, hsa-miR-320d, hsa-miR-4709-3p, hsa-miR-5687, hsa-miR-32-3p, hsa-miR-4722-5p, hsa-miR-6086, hsa-miR-4671-3p, hsa-miR-4533, hsa-miR-8066, hsa-miR-4517,
hsa-miR-298, hsa-miR-519e-3p, hsa-miR-6778-3p, hsa-miR-6855-5p, hsa-miR-6797-5p, hsa-miR-497-5p, hsa-miR-4768-3p, hsa-miR-5691, hsa-miR-19b-3p, hsa-miR-573, hsa-miR-6826-3p, hsa-miR-4667-3p, hsa-miR-1-3p, hsa-let-7a-2-3p, hsa-miR-3614-3p, hsa-miR-125b-2-3p, hsa-miR-3934-5p, hsa-miR-513a-5p, hsa-miR-335-3p, hsa-miR-4667-5p, hsa-miR-4651, hsa-miR-5692c, hsa-miR-6870-3p, hsa-miR-766-3p, hsa-miR-613,
hsa-miR-670-3p, hsa-miR-4465, hsa-miR-93-5p, hsa-miR-4779, hsa-miR-15a-5p, hsa-miR-4644, hsa-miR-4326, hsa-miR-515-3p, hsa-miR-188-3p, hsa-miR-7160-5p, hsa-miR-140-3p, hsa-miR-6870-5p, hsa-miR-19b-1-5p, hsa-miR-6504-3p, hsa-miR-575, hsa-miR-128-3p, hsa-miR-5010-5p, hsa-miR-608, hsa-miR-223-5p, hsa-miR-218-5p, hsa-miR-548b-5p, hsa-miR-548o-3p, hsa-miR-597-5p, hsa-miR-1292-3p, hsa-miR-637,
hsa-miR-2681-5p, hsa-miR-6089, hsa-miR-3619-3p, hsa-miR-7856-5p, hsa-miR-548k, hsa-miR-4478, hsa-miR-106b-5p, hsa-miR-4282, hsa-miR-6805-3p, hsa-miR-548as-5p, hsa-miR-3928-3p, hsa-miR-30d-5p, hsa-miR-27a-5p, hsa-miR-6840-5p, hsa-miR-30e-5p, hsa-miR-195-5p, hsa-miR-647, hsa-miR-1228-3p, hsa-miR-4531, hsa-miR-3675-3p, hsa-miR-6747-3p, hsa-miR-1268b, hsa-miR-660-3p, hsa-miR-6819-5p, hsa-miR-323b-5p,
hsa-miR-520f-5p, hsa-miR-3942-3p, hsa-miR-410-5p, hsa-miR-6129, hsa-miR-4496, hsa-miR-4755-3p, hsa-miR-2392, hsa-miR-7151-3p, hsa-miR-4726-3p, hsa-miR-545-5p, hsa-miR-5196-5p, hsa-miR-342-3p, hsa-miR-5590-3p, hsa-miR-4731-5p, hsa-miR-6893-5p, hsa-miR-3915, hsa-miR-185-5p, hsa-miR-5583-3p, hsa-miR-6747-5p, hsa-miR-548d-5p, hsa-miR-1237-3p, hsa-miR-30c-5p, hsa-miR-4635, hsa-miR-30b-5p, hsa-miR-548y,
hsa-miR-455-3p, hsa-miR-376c-3p, hsa-miR-34a-5p, hsa-miR-1323, hsa-miR-424-5p, hsa-miR-5697, hsa-miR-19a-5p, hsa-miR-7111-5p, hsa-miR-216a-3p, hsa-miR-5089-5p, hsa-miR-543, hsa-miR-548c-5p, hsa-miR-6884-5p, hsa-miR-6745, hsa-miR-6720-5p, hsa-miR-202-3p, hsa-miR-877-3p, hsa-miR-3680-3p, hsa-miR-6738-5p, hsa-miR-4252, hsa-miR-548a-5p, hsa-miR-1260a, hsa-miR-548ad-5p, hsa-miR-329-3p, hsa-miR-8088,
hsa-miR-4468, hsa-miR-6774-5p, hsa-miR-5011-3p, hsa-miR-196a-3p, hsa-miR-4762-3p, hsa-miR-6795-3p, hsa-miR-7847-3p, hsa-miR-4695-5p, hsa-miR-455-5p, hsa-miR-4676-5p, hsa-miR-548ay-5p, hsa-miR-3190-5p, hsa-miR-544a, hsa-miR-4473, hsa-miR-4696, hsa-miR-552-3p, hsa-miR-6130, hsa-miR-3685, hsa-miR-4780, hsa-miR-5009-3p, hsa-miR-4510, hsa-miR-4664-5p, hsa-miR-548o-5p, hsa-miR-19a-3p, hsa-miR-548ak,
hsa-miR-30e-3p, hsa-miR-20b-5p, hsa-miR-4802-5p, hsa-miR-4485-5p, hsa-miR-502-3p, hsa-miR-183-5p, hsa-miR-6758-5p, hsa-miR-548s, hsa-miR-4477b, hsa-miR-26b-5p, hsa-miR-506-3p, hsa-miR-6771-3p, hsa-miR-6127, hsa-miR-6817-5p, hsa-miR-6792-3p, hsa-miR-5688, hsa-miR-5692b, hsa-miR-1204, hsa-miR-493-5p, hsa-miR-122-5p, hsa-let-7c-3p, hsa-miR-4747-5p, hsa-miR-6743-3p, hsa-miR-933, hsa-miR-6894-5p,
hsa-miR-3929, hsa-miR-3163, hsa-miR-320a-3p, hsa-miR-4475, hsa-miR-6506-5p, hsa-miR-5587-3p, hsa-miR-6825-5p, hsa-miR-1233-3p, hsa-miR-641, hsa-miR-1248, hsa-miR-3616-5p, hsa-miR-548l, hsa-miR-216b-3p, hsa-miR-6887-3p, hsa-miR-4691-5p, hsa-miR-93-3p, hsa-miR-335-5p, hsa-miR-6814-5p, hsa-miR-4690-3p, hsa-miR-6133, hsa-miR-363-5p, hsa-miR-495-3p, hsa-miR-513b-5p, hsa-miR-765, hsa-miR-409-3p,
hsa-miR-548bb-5p, hsa-miR-548aq-5p, hsa-miR-8054, hsa-miR-4784, hsa-miR-6856-5p, hsa-miR-431-5p, hsa-miR-1268a, hsa-miR-3617-5p, hsa-miR-942-5p, hsa-miR-3143, hsa-miR-524-5p, hsa-miR-7152-5p, hsa-miR-3612, hsa-miR-4795-5p, hsa-miR-663b, hsa-miR-4684-5p, hsa-miR-485-5p, hsa-miR-6513-3p, hsa-miR-619-5p, hsa-miR-374a-5p, hsa-miR-326, hsa-miR-6779-3p, hsa-miR-149-5p, hsa-miR-3926, hsa-miR-4793-3p,
hsa-miR-6812-5p, hsa-miR-6752-5p, hsa-miR-19b-2-5p, hsa-miR-203a-5p, hsa-miR-384, hsa-miR-7843-3p, hsa-miR-1914-3p, hsa-miR-4303, hsa-miR-6780b-3p, hsa-miR-1908-3p, hsa-miR-4316, hsa-miR-6842-5p, hsa-miR-3689d, hsa-miR-6840-3p, hsa-miR-1304-5p, hsa-miR-30d-3p, hsa-miR-3198, hsa-miR-1277-5p, hsa-miR-548w, hsa-miR-129-5p, hsa-miR-4801

microRNA set: spectrin binding (GO:0030507)
